hereditary desmoid disease
Danio rerio, Alliance of Genome Resources disease annotations

A syndrome characterized by extraintestinal manifestation of familial adenomatous polyposis that has material basis in in some cases by extreme 3' mutation in APC on 5q22.2.

Identifier: DOID:0111349
Synonyms: desmoid tumor caused by somatic mutation; familial infiltrative fibromatosis; FIF
Parent terms: is a familial adenomatous polyposis; is a Abdominal Neoplasms; is a Aggressive Fibromatosis
Evidence codes: IEA electronic annotation

Associated genes (1):
- apc (APC regulator of WNT signaling pathway): implicated via orthology, IEA based on APC (Hsa)
